Organism: Macaca mulatta
Source: Gene Ontology annotations
Aspect: biological process
Evidence codes: IEA electronic annotation

Genes annotated directly (2):
- MSC (musculin): involved in, IEA
- TCF21 (transcription factor 21): involved in, IEA

GO term: branchiomeric skeletal muscle development
The process whose specific outcome is the progression of the branchiomeric skeletal muscle over time, from its formation to the mature structure. The branchiomeric muscle is derived from cranial mesoderm and controls facial expression, pharyngeal and laryngeal function, operating the jaw. The muscle begins its development with the differentiation of the muscle cells and ends with the mature muscle. Branchiomeric muscles of mammals correspond to the gill musculature of fish.
Identifier: GO:0014707
Parent terms: is a muscle organ development; is a skeletal muscle tissue development
